Organism: Homo sapiens
Source: Harmonizome dataset DisGeNET Gene-Disease Associations
Set type: disease
Association: gene-disease associations curated from genetic association studies
Measurement: genetic association by data aggregation from genome-wide association and other genetic association studies

Genes (39):
B9D1 B9D2 CC2D2A CDON CEP290 CEP55 CFC1 CPLX1 CSPP1 CTBP1 ESCO2 FDPS FES FGFRL1 GDF1 GPC3 GPC4 HYLS1 LETM1 MEGF8 MKS1 MMP21 MYCN MYRF NPHP3
NR5A1 NSD2 RAB23 RFWD3 RPGRIP1 RPGRIP1L TCTN2 TMEM107 TMEM216 TMEM231 TMEM67 WDPCP WDR35 ZIC3

Gene list: Accessory Spleen
An accessory spleen is a round, iso-echogenic, homogenic and smooth structure and is seen as a normal variant mostly on the medial contour of the spleen, near the hilus or around the lower pole. This has no pathogenic relevance. (Human Phenotype Ontology, HP_0001747)
Link: https://www.disgenet.org/browser/0/1/0/C0266631
